serine import into mitochondrion (GO:0140300)
Homo sapiens, miEAA, GO Annotations indirect mature

microRNAs (68):
hsa-miR-26a-5p hsa-miR-5683 hsa-miR-3613-3p hsa-miR-22-3p hsa-miR-4257 hsa-miR-6511a-5p hsa-miR-4282 hsa-miR-6840-3p hsa-miR-3681-3p hsa-miR-4537 hsa-miR-650 hsa-miR-16-5p hsa-miR-92b-3p hsa-miR-548c-3p hsa-miR-4999-3p hsa-miR-665 hsa-miR-340-3p hsa-miR-30b-5p hsa-miR-4252 hsa-miR-6499-3p hsa-miR-4684-5p hsa-miR-455-3p hsa-miR-28-3p hsa-miR-31-5p hsa-miR-1-3p
hsa-miR-3171 hsa-miR-767-5p hsa-miR-30a-5p hsa-miR-26b-5p hsa-miR-6086 hsa-miR-29b-2-5p hsa-miR-6807-5p hsa-miR-377-5p hsa-miR-501-5p hsa-miR-6771-3p hsa-miR-3976 hsa-miR-587 hsa-miR-30c-5p hsa-miR-4695-5p hsa-miR-132-3p hsa-miR-4452 hsa-miR-6827-3p hsa-miR-216a-3p hsa-miR-27a-3p hsa-miR-4495 hsa-miR-513a-5p hsa-miR-6516-5p hsa-miR-128-3p hsa-miR-380-5p hsa-miR-4802-3p
hsa-miR-2467-3p hsa-miR-563 hsa-miR-942-3p hsa-miR-183-3p hsa-miR-421 hsa-miR-1827 hsa-miR-21-5p hsa-miR-27b-3p hsa-miR-1292-3p hsa-miR-1245b-3p hsa-miR-181c-3p hsa-miR-30e-5p hsa-miR-193b-3p hsa-miR-3670 hsa-miR-150-3p hsa-miR-30d-5p hsa-miR-1910-3p hsa-miR-3612
